Organism: Caenorhabditis elegans
Source: WormEnrichr library Coexpression Predicted GO Biological Process 2018
Set type: genes predicted for the term from their co-expression with genes already linked to it

Genes (177):
aat-3, abl-1, afd-1, ain-2, ajm-1, alg-1, alg-2, amx-1, arr-1, asd-1, atg-2, C33G3.4, cam-1, cbp-1, cdc-14, cdc-25.2, cdh-4, ced-11, ceh-20, ceh-27, ceh-32, ceh-36, cfz-2, chd-3, cht-1,
clec-78, cls-3, cnt-2, coh-1, cpt-6, crb-1, cst-1, cwn-1, daf-19, daf-3, dgn-1, dhhc-1, dlg-1, dpy-17, dpy-22, dpy-27, dys-1, ebax-1, efn-4, egl-27, egl-46, elks-1, eor-2, epc-1, epg-2,
epg-7, eya-1, F14B4.1, F33H2.3, F47G4.4, famh-161, fox-1, gap-2, gei-4, git-1, gldi-4, grdn-1, hbl-1, hid-1, hlb-1, hlh-2, hmg-1.2, hmp-1, hmr-1, hrpa-1, hsp-3, hst-3.2, jac-1, jmjd-3.1, K11G12.6,
kal-1, kqt-1, ldb-1, let-19, let-413, let-418, let-526, lgl-1, lin-12, lin-15B, lin-17, lin-66, lit-1, lrch-1, lrk-1, lsy-12, lsy-2, mab-20, madd-2, magi-1, mdt-15, mec-8, mep-1, mig-10, mig-15,
myrf-2, nab-1, nhr-25, nono-1, nrde-3, nsy-1, ntl-2.1, nurf-1, ogt-1, pbrm-1, pdi-2, pha-4, pix-1, pkn-1, plr-1, plx-2, pop-1, ppt-1, pqe-1, ptp-3, ptrn-1, puf-9, R04A9.7, R04B3.2, R09E10.5,
rabr-1, sax-3, sdc-1, sdc-3, sdn-1, sea-2, sec-16A.2, set-16, sex-1, shn-1, sli-1, sma-9, snx-17, sop-2, sor-1, spat-3, spc-1, src-1, stau-1, sup-26, sup-37, swan-1, swsn-1, syd-2, syg-2,
tam-1, tbx-2, ten-1, toca-1, tol-1, tsp-21, ubc-3, unc-37, unc-44, unc-5, unc-51, unc-70, unc-73, unc-84, vab-1, vab-3, vang-1, vav-1, ver-3, wnk-1, wts-1, Y105E8B.9, zag-1, zeel-1, zfp-1,
zoo-1, ztf-11

Set: digestive tract development (GO:0048565)
